Organism: Mus musculus
Source: Enrichr library ChEA 2022
Set type: target genes near binding peaks of a transcription factor in ChIP experiments
Resource: https://maayanlab.cloud/chea3/

Genes (1435):
Aaas Aatf Abca4 Abcb8 Abcb9 Abcc3 Abcf2 Abcg4 Abhd10 Abhd12 Abhd4 Ablim3 Abt1 Acadl Acbd3 Acd Ache Acot13 Acr Acsm5 Actl6a Actr2 Acvr1c Adam15 Adamdec1
Adamts13 Adamts3 Adamts4 Adamts6 Adamtsl1 Adat1 Adck2 Adcyap1r1 Adh7 Adsl Afap1l1 Agpat1 Agpat2 Agpat5 Ak2 Akap10 Akap11 Akap9 Akt2 Aldh1a1 Aldh1b1 Alg10 Alox12 Aloxe3 Alpi
Alpk1 Ambra1 Amigo1 Amt Anapc11 Ankfy1 Ankrd12 Ankrd23 Ankrd33 Ankrd50 Ankrd7 Ano7 Anpep Antxr1 Ap1g1 Ap1m2 Apbb3 Apip Appl2 Aqp1 Aqp2 Aqp7 Arf1 Arf5 Arhgap12
Arhgef2 Arid4a Arid5a Arih2 Arl14 Arl2 Armc3 Arnt2 Arpc2 Arpc4 Asb16 Asgr1 Ash1l Asl Aste1 Asz1 Atad5 Ate1 Atn1 Atp10a Atp10d Atp13a2 Atp2a3 Atp6v1f Atxn1l
Atxn7l3 Avp Awat1 B2m B3gnt2 B4galnt2 Bag3 Banp Batf2 Baz1b Bcap29 Bcat1 Bcl11a Bcl6b Bcor Bcr Bdkrb2 Bend4 Bend7 Bfsp2 Bik Birc7 Blk Bnc2 Boc
Bola1 Bpgm Brd7 Brd9 Bsnd Btg4 Btnl9 Bud13 Bzw1 C1galt1 C1ql3 C1qtnf1 C4a C8b Cabp2 Cacng5 Cadm1 Cadps2 Calml4 Camk1g Camk4 Capn10 Capn9 Capza2 Card10
Cartpt Casp1 Casp12 Casp6 Ccar1 Ccdc136 Ccdc157 Ccdc57 Ccdc77 Ccdc85b Ccdc88b Ccna1 Ccnb2 Ccno Cct2 Cct8 Cd177 Cd320 Cd38 Cd5 Cd70 Cd86 Cdadc1 Cdc16 Cdc25a
Cdc42bpa Cdc42ep4 Cdca7 Cdh15 Cdk2ap2 Cdkn2c Cds2 Cdv3 Cel Cela2a Cep152 Cep290 Cep70 CES2 Cfl1 Cflar Cga Chrac1 Chrm1 Chrm3 Chrm5 Chrna6 Chtf18 Chuk Cideb
Cimap1d Cimip2a Cirbp Clcn2 Clcn6 Clk3 Clmn Cln8 Clptm1l Clrn2 Cma1 Cmas Cmtm5 Cnr2 Cntd1 Coch Cog4 Col15a1 Col18a1 Col25a1 Col2a1 Col3a1 Colec12 Commd10 Commd3
Commd6 Coro1b Coro1c Cotl1 Cox16 Cox7a2 Cox7a2l Cpa3 Cpeb4 Cplx3 Cpne6 Cpped1 Cpsf4l Creb1 Creb3l3 Crim1 Cripto Crk Crls1 Crygb Crygn Crym Csf3 Csmd3 Csnk1a1
Csnk1d Csnk1g2 Csrnp1 Csrnp2 Csta1 Ctdsp2 Ctnna1 Ctnnbl1 Ctsk Cul5 Cxcl10 Cxcl14 Cyp24a1 Cyp26b1 Cyp4b1 Cysltr1 Cyth4 Dbi Dcaf11 Dcaf15 Dck Dclre1c Dcst1 Dctd Dctn2
Dcun1d5 Ddb1 Ddc Ddn Ddrgk1 Ddx18 Ddx21 Def8 Dek Dennd2c Depdc1b Dera Det1 Dffa Dgka Dgkh Dgkk Dguok Dhodh Dhtkd1 Dhx30 Dis3l Dlg1 Dlg2 Dlgap4
Dll1 Dlx1 Dlx3 Dmd Dmxl1 Dna2 Dnaja3 Dnajc10 Dnase1l2 Dot1l Dpep1 Dpy19l1 Dr1 Drap1 Drg2 Dscam Dscaml1 Dscc1 Dsel Dsn1 Dstn Dtnbp1 Dtwd2 Dtx2 Dusp11
Dusp3 Dusp7 Dynll1 Dynlrb1 Dyrk1a E2f1 E2f5 Ears2 Ebag9 Ech1 Echdc3 Ecm1 Ecsit Edaradd Eef1a2 Efhc1 Eftud2 Egfl6 Egln2 Ehbp1 Ehbp1l1 Ehd1 Ehhadh Ehmt2 Eif1ad
Eif2ak3 Eif3b Eif3d Eif3f Eif3h Eif4ebp2 Elf5 Elfn2 Ell3 Elovl5 Emp3 En2 Eng Enpp3 Entpd1 Entpd6 Ephb2 Ephb4 Eral1 Ercc4 Erlin1 Esr1 Esrp2 Esrra Evi5
F10 Faah Fads1 Fads3 Fam107b Fam110b Fam114a1 Fam131b Fam133b Fam151a Fam167a Fam174b Fam53a Fancd2 Far1 Farp2 Fasn Fat4 Fbll1 Fbln2 Fbn1 Fbxl2 Fbxo38 Fbxo39 Fbxo4
Fbxo40 Fbxo47 Fbxw9 Fcamr Fcer1a Fdx1 Fgd1 Fgf12 Fgf16 Fgf8 Fgfbp1 Fgfbp3 Fgfr4 Fitm2 Fkbp11 Fkbp6 Flad1 Flnc Fn3krp Fnip1 Fosl2 Foxe1 Foxe3 Foxj1 Foxo4
Fpgt Fpr2 Frat2 Frmd4a Frmpd3 Fscn2 Fth1 Ftsj1 Fuca1 Fut7 Fxn Fxr2 Fzd4 Gabarapl1 Gabpb2 Gal Galk1 Galm Galnt3 Gas2l1 Gas2l2 Gbp3 Gcc1 Gcc2 Gchfr
Gcnt1 Gdap1l1 Gdnf Gem Gfi1b Gfpt2 Gfra2 Ggnbp2 Ghsr Gipc1 Git1 Gja1 Gja4 Glb1l Gldn Glipr1 Gls2 Gltp Gmfb Gmfg Gmppb Gmps Gna11 Gnai3 Gnaq
Gnb2 Gng2 Golga2 Golga3 Golga7 Golim4 Gon4l Gp1bb Gp2 Gpatch3 Gpkow Gpr119 Gpr137 Gpr183 Gpr20 Gpr21 Gpr50 Gprc5b Gpsm2 Gpx7 Gpx8 Gramd4 Grid1 Grin1 Grin2a
Grk1 Gsta2 Gtf2f1 Gtf2ird2 Gtf3c1 Gtf3c3 Gtf3c5 Gtpbp1 Guca2a Gsr Gxylt1 Gxylt2 Habp2 Hal Haus3 Hdhd2 Heatr5a Helb Hells Helz Herc1 Hes2 Hes5 Hexa Hexim2
Hey2 Hgfac Hgsnat Hhip Hif1a Hinfp Hint3 Hipk4 Hivep2 Hkdc1 Hmbs Hmg20b Hmgn2 Hnf1a Hnf1b Hnrnph3 Hoxa11 Hoxd13 Hpdl Hps4 Hps6 Hr Hs1bp3 Hsd11b1 Hsdl2
Hspa14 Htra1 Hvcn1 Hyal2 Dap Iapp Ibsp Ifi209 Ifi30 Ifnar2 Ift88 Igbp1 Igsf9 Ikzf1 Ikzf2 Il10 Il12a Il15 Il15ra Il18 Il1rapl2 Il20 Il21 Il22ra2 Il3ra Il6
Ilk Impact Incenp Ing3 Insl3 Insl6 Ints8 Iqcf1 Iqcf6 Ireb2 Irf8 Isg20 Itgae Itgb1bp2 Itgb2 Itm2a Itm2c Itpka Itpripl2 Iyd Jak3 Jmjd1c Jmjd4 Jmjd6 Josd1
Kat5 Kcnd3 Kcnh2 Kcnh4 Kcnk10 Kcnk4 Kcnt1 Kctd7 Kdm5c Kdm6b Keap1 Khsrp Kif12 Kif1a Kif26b Kif3a Kif5c Kif9 Klf17 Klf6 Klf9 Klhdc1 Klhdc7b Klhdc8a Klhdc9
Klhl11 Klhl20 Klhl21 Klhl22 Klhl30 Klrg2 Kpna2 Kpnb1 Kremen1 Krit1 Krt28 Krt6a Krt84 Krtap1-3 Krtap10-10 Krtap3-3 L1td1 Lactb Larp4b Lcat Lefty2 Lekr1 Lep Leprotl1 Letm1
Letmd1 Lhcgr Lhpp Lhx2 Lhx3 Lhx8 Lipc Lipe Lmbr1l Lmf1 Lmo3 Lmtk2 Lmx1a Lonrf1 Loxhd1 Loxl1 Lpcat3 Lpgat1 Lpxn Lrch1 Lrrc10 Lrrc24 Lrrc47 Lrrc49 Lrrc57
Lrrc66 Lrrc69 Lsamp Lsm2 Lta4h Ly75 Ly96 Lypd3 Mad2l1 Mael Magea9 Man2c1 Maneal Map3k12 Map4k2 Mapk8 Mapkapk2 Marveld1 Marveld2 Mast1 Mastl Matn3 Mbd3l2 Mbl2 Lpcat4
Mbtps2 Mc3r Mcoln1 Mdfi Mdm4 Med12l Med13 Med15 Med17 Med24 Mef2a Mef2d Megf8 Meis2 Met Mfhas1 Mfsd2b Mfsd8 Mgll Mgp Mgrn1 Mier3 Mif4gd Mlf1 Mlh3
Mllt3 Mllt6 Mmab Mmadhc Mmp15 Mmp24 Mmp20 Mmp7 Mmrn1 Mov10l1 Mpi Mrpl12 Mrpl24 Mrpl32 Mrpl49 Mrpl9 Mrps12 Mrps24 Mrps25 Msh6 Msln Mta2 Mta3 Psap Mthfd2
Mtif2 Mtmr4 Mtr Mtrf1l Muc13 Muc20 Mxd4 Mxra7 Mybphl Myl12b Myl6 Mylk4 Mynn Myo1e Nmi Myo1h Myo5c Mysm1 Naa15 Naa20 Naca Nanos1 Nap1l1 Napb Napepld Nasp
Ncan Nck2 Ncoa5 Ncr1 Ndc80 Ndufa2 Ndufb4 Ndufv1 Nefl Nek6 Nenf Nes Net1 Neurl3 Nfatc2ip Nfe2 Nfix Ngdn Ngef Nhlh2 Ninj1 Nkain3 Nkd1 Nkx1-2 Nmbr
Nmnat1 Noc4l Nol11 Nop10 Nop16 Nos2 Nos3 Notch2 Notch4 Noto Nova1 Npas4 Npc1l1 Npdc1 Npepps Nphs2 Npl Nploc4 Nprl2 Nprl3 Nr0b2 Nr1d1 Nr4a2 Nrk Nrn1l
Nsg1 Nsmaf Nt5dc2 Nt5e Ntm Nudt12 Nup210 Nup98 Nxt2 Oca2 Ocrl Ogg1 Olah Olfml1 Onecut3 Oprd1 Oprl1 Ormdl2 Osbp Osbpl1a Osgin2 Otud3 Otud6a Otx1 P2rx6
P4ha2 Pacrgl Pacsin2 Pacsin3 Padi3 Pak2 Palld Pank3 Panx3 Pappa2 Pard6b Pax4 Pbx4 Pcbp1 Pcdhb16 Pcdhga1 Pcsk1 Pcsk9 Pcyt1a Pdcd2l Pde1a Pde6d Pde7b Pdgfb Pdgfc
Pdgfrl Pdilt Pdk4 Pds5b Pdxdc1 Pdxp Pdzd9 Pepf Per1 Pex13 Pfdn5 Pgpep1 Phactr2 Phb2 Phf12 Phka1 Phka2 Phldb3 Phpt1 Pigg Pigk Pigv Pik3cg Pik3r4 Pim1
Pip5kl1 Pisd Pja2 Pkd2l1 Pla2g10 Pla2g15 Pla2g1b Pla2g2a Pla2g2e Pla2g4f Plau Plcxd3 Pld2 Plekha3 Plekhf2 Plekhj1 Plin2 Pls3 Pmpca Pmvk Pnpla8 Pnpo Pnrc2 Pola1 Pole4
Polh Poll Polr2e Polr2k Polr3e Polr3gl Polr3k Pou6f1 Ppargc1b Ppef1 Ppib Ppid Ppil2 Ppl Ppm1d Ppm1g Ppm1j Ppp1r13b Ppp1r1b Ppp1r8 Ppp2r2a Ppp2r3a Ppp2r5b Prc1 Prdm12
Prdm14 Prdm16 Prep Prex1 Mbp Prickle1 Prkab1 Prkaca Prkch Pkd2 Prkx Prmt2 Prnd Prok2 Proz Prpf38a Prpf38b Prpsap1 Prr16 Prrt1 Prrt3 Prrx2 Prss35 Prx Psen1
Psma3 Psma4 Psmd14 Psmd9 Psmf1 Psmg3 Psors1c2 Psrc1 Ptgdr Ptgds Ptger2 Ptges3 Ptk2b Ptprd Ptprf Ptprt Ptprz1 Pttg1ip Puf60 Pus1 Pxdn Pygb Pyroxd2 Qrich1 Qrsl1
Rab11fip4 Rab14 Rab2a Rab37 Rab3b Rab40b Rab9b Rabgap1l Racgap1 Rad50 Rad52 Rag1 Ralbp1 Ranbp1 Rapgef2 Rapgefl1 Rarres2 Rasgef1c Rasgrp2 Rbbp4 Rbbp6 Rbm14 Rbm24 Rbm3 Rbmx
Rbp3 Rcor1 Rd3 Reep4 Rell1 Rem1 Ret Rfx8 Rgl2 Rgs10 Rgs5 Rgs9 Rhbdf1 Rhbdl1 Rhot2 Rin1 Rmnd5b Rnaseh2c Rnf130 Rnf14 Rnf144b Rnf145 Rnf152 Rnf166 Rnf181
Rnf19b Rnf20 Rnf32 Rnf8 Rom1 Rpl10a Rpl38 Rpl7l1 Rpp25 Rpp38 Rprml Rps26 Rps27l Rps6ka4 Rps6ka5 Rptn Rptor Rragd Rrp7a Rrs1 Rsph9 Rtn1 Rtn4 Rtn4rl2 Rxra
S100a9 S1pr2 S1pr3 S1pr5 Saa1 Saa2 Sack1e Samd3 Samm50 Sap18 Sash3 Sat1 Scap Cd36 Scarf1 Scgb3a1 Scn3b Scrn1 Sdcbp Sdf2 Sdr16c5 Sec14l2 Sec22c Sec31b Sec61a1
Sec63 Secisbp2 Selplg Sema3b Sema5a Senp2 Senp6 Serbp1 Serpinb2 Sertad2 Setd4 Sf3b5 Sfi1 Sft2d1 Sftpb Sgta Sh2d2a Sh3bp2 Sh3bp4 Sh3d19 Sh3glb1 Sh3tc1 Sharpin Shbg Shc2
Sipa1 Skil Skp2 Slc11a1 Slc13a5 Slc16a5 Slc18a2 Slc23a3 Slc25a11 Slc25a18 Slc25a27 Slc26a11 Slc2a4 Slc2a6 Slc30a10 Slc35d1 Slc35e3 Slc37a2 Slc37a4 Slc38a4 Slc38a6 Slc41a3 Slc43a3 Slc46a2 Slc47a1
Slc48a1 Slc6a13 Slc6a7 Slc6a9 Slc7a11 Slc7a4 Slc9a1 Slco2b1 Slco5a1 Slitrk6 Slk Sln Smad3 Smad7 Smarcd1 Smc6 Smcr8 Smoc1 Smo Smpd4 Smpdl3a Smpdl3b Smtn Smurf2 Snapc2
Snapc3 Snd1 Snf8 Snrnp27 Snrnp40 Snrnp70 Snrpc Snx22 Sod1 Sod3 Sohlh2 Sorcs1 Xdh Sos2 Sox17 Sp8 Sparcl1 Spast Spata2 Spata24 Spc24 Spdyaos Spink8 Spon1 Sppl3
Spred2 Sptlc2 Sqle Srf Srl Srp68 Srpk1 Srprb Ssh2 Ssna1 Ssr1 Sst St8sia6 Stard3 Stat1 Stat3 Steap1 Stip1 Stk11 Stk11ip Stk32b Stmn2 Stx16 Stx19 Sub1
Sult1b1 Sult2b1 Sumo3 Supt16 Surf6 Suv39h2 Svep1 Syp Syt12 Syt14 Tacr3 Taf4b Taf5 Tas1r1 Tbc1d2 Tbc1d8b Tbce Tbl3 Tbx15 Tbx18 Tbxas1 Tchhl1 Tctn1 Tdrd7 Tecpr1
Tef Tesk1 Tff1 Tgfb3 Tgm2 Tgm3 Thoc3 Thumpd1 Timm13 Timp3 Tirap Tlr7 Tm7sf2 Tmc7 Tmco4 Tmco6 Tmed9 Tmem119 Tmem121 Tmem128 Tmem132c Tmem139 Tmem151b Tmem161a Tmem164
Tmem203 Tmem222 Tmem225 Tmem233 Tmem39b Tmem60 Tmem65 Tmem79 Tmem88 Tmem9 Tmsb4x Tnfaip8 Tnfaip8l2 Tnfrsf21 Tnfsf14 Tnfsf8 Tnk1 Tnpo2 Tnr Tomm40l Top1 Top2a Tpcn1 Tpd52 Tpp1
Tprn Tpsab1 Tpsg1 Tpst2 Tra2b Traf2 Traf3 Trex2 Trim11 Trim23 Trim36 Trim45 Trim59 Trio Trmt1 Trmt11 Trpa1 Trpc4ap Trpm7 Trpv3 Trpv6 Tsen15 Tsen54 Tslp Tspyl1
Tsr1 Tstd1 Ttc12 Ttc29 Ttc39c Ttc7b Ttc9c Ttll3 Tubal3 Tubb2a Tubb2b Tufm Tulp1 Twf1 Txndc9 Ubap1 Ubap2 Ube2q1 Ube4b Ublcp1 Ubr1 Ubtf Ubxn1 Uck1 Ucn
Ufc1 Ufsp1 Ugt1a1 Ulk1 Ulk3 Unc5a Uncx Upp1 Uroc1 Ush1c Usp16 Usp22 Utp18 Vamp2 Vezf1 Vhl Vim Vipr2 Vkorc1 Vps26b Vps37b Vps37c Vps41 Vsig1 Vsig8
Vsx1 Vti1b Vwa5a Vwa5b2 Wasf3 Wasl Wbp2nl Wdr31 Wdr37 Wdr5 Wdr81 Wdr82 Wee1 Wfikkn2 Whrn Wif1 Wipf2 Wnt4 Wnt7b Wscd2 Wwc2 Wwtr1 Xaf1 Xcr1 Xkr4
Xpo1 Xrra1 Yipf7 Ypel1 Ypel2 Ythdf2 Yy1 Zan Zbtb16 Zc3h11a Zc3hav1l Zcchc9 Zdhhc14 Zdhhc21 Zdhhc7 Zfand2a Zfhx3 Zfp62 Zfp69 Zfp92 Zkscan1 Zmiz2 Zmym5 Zmym6 Zmynd10
Znrf2 Zp3 Zpbp Zranb3 Zscan12 Zswim5 Zwilch Zxda

Gene set: LDB1 21186366 ChIP-Seq BM-HSCs Mouse
Study: PMID:21186366
